Organism: Homo sapiens
Source: ChEA3 tissue library, retina
Content: genes co-expressed with the factor in samples of this tissue

Co-expressed genes (300):
SMAD3, EGFR, GALNS, ANO6, KIRREL1, IER3, WASF2, ADGRG6, SBNO2, GRB7, OSMR, FNDC3B, AL589743.1, BAIAP2L1, HELZ2, RHBDF2, GNL3L, JAK1, SHC1, ZC3H12A, KIAA0930, SNX9, TNFRSF10A, FRMD8, RELB,
METTL27, PLP2, SLC5A3, TXLNA, TM9SF4, RPS6KA1, MICAL3, MOB3A, ZNFX1, PRRG1, ZC3HAV1, ARHGEF35, DSG2, AHNAK, DUXAP9, DMKN, TPCN1, NFKB2, LIF, NUAK2, ITGB3, ASAP1, TMEM63A, SPATC1, PLD2,
SLC50A1, DUXAP8, PLEK2, GCNT7, S100A6, TNIP1, ITPR3, KIF7, ARHGEF34P, TRIM25, PRKAG2, MAVS, LPIN3, ROR1, RP11-383F6.1, MYO1C, CNOT12, SACK1H, SLC16A5, BCAR3, ASLP1, PLAU, GPRC5D, MOB3C, RBMS2,
CPNE1, ARMC7, ELK1, PLEKHM2, LAMB3, WASHC5, CYBA, KRT18, FERMT1, TRIP10, FKBP1A, PDGFB, CLDN1, SLC8B1, LBX2, ECE1, EPOR, APOBEC3F, RIGI, TOP1MT, BICC1, DENND3, VAT1, POFUT1, ZNF587P1,
A4GALT, RGL3, ARHGEF5, SPATA32, LRP5L, PAQR7, IRAK2, TFE3, HOXD10, NF2, PDZK1IP1, RHOF, FLNB, SLC4A11, CLDN11, SQOR, ASIP, MTMR12, AKR1B1, TRIO, PAX8, CPNE8, AC007919.19, BLZF2P, FDX1P1,
SECTM1, NBEAP3, PLEC, ZNF600, ELL, RPEP4, KRT87P, PSORS1C2, TTPAL, IGF2R, PARP14, HAVCR1, OR2A7, IFNGR2, H2AB3, HOXD11, LTBP4, CH507-9B2.1, ADGRE5, PIP5KL1, ACO1, EIF3FP1, ABCC3, GMIP, WNT7B,
RP11-686G8.1, SDC4, SMURF1, RP11-87N3.6, HMGB2P1, CPNE2, PPM1M, CC2D1B, RP11-331F4.4, HMSD, SPINT2, CTSA, RBPMSLP, GOLPH3, PGPEP1, SHMT1, MOV10, SLC16A13, DFFA, TNFSF18, AL356585.1, AL356585.2, DRC10, AHCY, ICAM1,
RAB3D, RP11-429A20.2, CELSR1, UBE2CP3, KLRC2, RNF213, IL17C, CD37, EBI3, HSPE1P26, TGFA, MRPL42P6, RP3-408N23.4, RPS5P2, PEDS1-UBE2V1, FAM133CP, TP53TG5, VANGL1, RIPK4, ZNF335, TYMP, RP5-1049G16.4, AK3P5, CBS, TYK2,
CMTM3, CTA-313A17.2, MET, SLC48A1, HNF1B, NLRP3P1, NFU1P2, RBP5, PCBP2P1, CH507-9B2.5, TIMD4, SPR, AGRN, PIEZO1, BANF1P1, CXCL1, MPZL1, CCNJP2, MYEOV, RP11-365D23.4, KLRC3, AIMP1P2, RP11-391L3.5, SLC39A1, SLC25A43,
AC013444.1, CD82, RP6-191P20.3, RAB29, RNF207, RPL36AP33, LAMC2, ZFP64, ARPC4-TTLL3, CCL20, PRKD2, EREG, SIN3B, RP11-314N13.10, LAMA5, NFATC1, RP11-182I10.1, RP4-620E11.4, CDCP1, PAX2, YBX1P8, PDIA4, CLIP2, NPTXR, RP1-315G1.1,
NDUFA9P1, MELTF, HOXD9, AC012314.19, COTL1, BCL9L, FLCN, CDC42P1, STK4, SFN, APOBEC3C, TTC7A, SERBP1P4, ESYT1, COX6CP1, BTF3P6, SACK1G, LGALS2, SLCO4A1, FOXK1, THSD4, IFITM9P, DNAJB6, TNFAIP2, MST1R,
TINAGL1, SHH, STK10, RP13-39P12.2, EIF3I, SPDYE17, RP11-544M22.13, AC013410.1, MSANTD3, FBXO46, MAST3, SNAI3, SH3BP1, AADACL2, LTB, RP5-1041C10.3, RP11-55J15.2, DIAPH2, TNF, RNPEP, TGIF1, PFN1, MTND1P32, FLII, HIGD1AP16

Transcription factor: ZNF217 (zinc finger protein 217)
